Organism: Danio rerio
Source: ZFIN single-gene phenotypes, by affected structure or process
Aspect: zebrafish anatomy

Genes whose perturbation gives this phenotype (24):
- chd7 (chromodomain helicase DNA binding protein 7): (glial cell decreased amount) TU + MO8-chd7 ZDB-PUB-160716-5; (glial cell decreased amount) TU + MO3-chd7 + MO8-chd7 ZDB-PUB-190507-30; (glial cell (sensu Vertebrata) morphology) zf15Tg + MO8-chd7 ZDB-PUB-160716-5; 2 more
- dnaaf1 (dynein axonemal assembly factor 1): (kinocilium decreased amount) dnaaf1<hu255H/hu255H> (TL) ZDB-PUB-080414-5; (kinocilium decreased length) dnaaf1<hu255H/hu255H> (TL) ZDB-PUB-080414-5
- erbb3b (erb-b2 receptor tyrosine kinase 3b): (quality) erbb3b<t5419> ZDB-PUB-060503-2; (glial cell (sensu Vertebrata) disorganized) erbb3b<wpr2e2/wpr2e2> ZDB-PUB-150904-24; (quality) erbb3b<tc288d> ZDB-PUB-060503-2
- exosc2 (exosome component 2): (myelin sheath degenerate) exosc2<oi1/oi1> ZDB-PUB-201219-1; (myelin sheath deformed) exosc2<oi1/oi1> ZDB-PUB-201219-1
- eya1 (EYA transcriptional coactivator and phosphatase 1): (morphology) eya1<to15b/to15b> ZDB-PUB-970210-20; (morphology) eya1<tm90b/tm90b> ZDB-PUB-970210-20; (morphology) eya1<tc257e/tc257e> ZDB-PUB-970210-20
- h2az2a (H2A.Z variant histone 2a): (myelinating Schwann cell decreased amount) WT + MO1-h2az2a ZDB-PUB-200227-2; (myelinating Schwann cell decreased amount) zf15Tg + MO1-h2az2a ZDB-PUB-200227-2; (melanocyte decreased amount) WT + MO1-h2az2a ZDB-PUB-200227-2
- hars (histidyl-tRNA synthetase): (neuromast hair cell decreased amount) s356tTg + MO1-hars ZDB-PUB-190528-33
- hdac6 (histone deacetylase 6): (axon increased amount) WT + MO5-hdac6 ZDB-PUB-180418-5
- heatr1 (HEAT repeat containing 1): (truncated) heatr1<y75/y75> ZDB-PUB-110218-3
- htt (huntingtin): (neuromast decreased amount) WT + MO1-htt ZDB-PUB-091005-11
- il7r (interleukin 7 receptor): (myelinating Schwann cell decreased amount) WT + MO2-il7r ZDB-PUB-170419-10; (myelinating Schwann cell absent) WT + MO2-il7r ZDB-PUB-170419-10
- kif3a (kinesin family member 3A): (cilium absent) kif3a<sa1617/sa1617> ZDB-PUB-160519-37
- kremen1 (kringle containing transmembrane protein 1): (has fewer parts of type neuromast) kremen1<nl10/nl10>; zf106Tg ZDB-PUB-160824-4
- myo7aa (myosin VIIAa): (stereocilium disorganized) myo7aa<tc320b/tc320b> ZDB-PUB-201229-31; (stereocilium splayed) myo7aa<tc320b/tc320b> ZDB-PUB-201229-31; (synaptic vesicle decreased amount) myo7aa<tc320b/tc320b> ZDB-PUB-201229-31; 5 more
- nsfa (N-ethylmaleimide-sensitive factor a): (decreased amount) nsfa<st53/st53> ZDB-PUB-230408-44; (node of Ranvier decreased amount) nsfa<st53/st53> ZDB-PUB-230408-44
- pcsk5a (proprotein convertase subtilisin/kexin type 5a): (morphology) WT + MO2-pcsk5a ZDB-PUB-101011-29; (morphology) WT + MO1-pcsk5a ZDB-PUB-101011-29
- prdm1a (PR domain containing 1a, with ZNF domain): (curved) prdm1a<m805/m805> ZDB-PUB-990824-13
- ptpn11a (protein tyrosine phosphatase non-receptor type 11a): (cell population proliferation decreased occurrence) s356tTg + MO4-ptpn11a ZDB-PUB-200802-4
- radil (Ras association and DIL domains): (glial cell decreased amount) WT + MO1-radil ZDB-PUB-070827-2
- rog: (quality) rog<t823> ZDB-PUB-060503-2
- slc26a2 (solute carrier family 26 member 2): (neuromast hair cell decreased amount) s356tTg + MO1-slc26a2 ZDB-PUB-150917-4; (neuromast decreased amount) s356tTg + MO1-slc26a2 ZDB-PUB-150917-4
- sox10 (SRY-box transcription factor 10): (quality) sox10<t3/t3> ZDB-PUB-060503-2; (quality) sox10<tw11/tw11> ZDB-PUB-060503-2
- sulf1 (sulfatase 1): (morphology) zf106Tg + MO2-sulf1 ZDB-PUB-130422-14
- unm_m583: (quality) unm_m583<m583> (AB) ZDB-PUB-060503-2

Further genes annotated to more specific terms (114):
gata4, rac1a, tmc2b, wnt11, prps1a, cav1, atp2b1a, gria2a, stat3, rps20, lama2, mdga2a, neurog1, adgrg6, gpr156, actr10, ngfrb, tgfb1a, nrg1, erbb2, phf8, eya4, neurod1, etf1b, epcam,
mcm7, rtn4a, snai1b, prox1a, slc12a2l, cxcr4b, lef1, dusp14, unm_t30136, pacsin1b, greb1l, lpar2b, socs3a, itchb, cd9b, taf5, dync1h1, f11r.1, atoh1a, tmem132e, klf17, slc4a2b, emx2, cdh23, snrnp25,
adarb1a, lrp5, yap1, rer1, wnt5b, clrn1, smad5, atp6v1h, hdac3, kars1, cxcl12a, hdac1, rgs18, mapk8ip3, hmx3a, ak2, anos1a, foxd3, s1pr2, cobl, mib1, prnprs3, unm_t30443, eif3ha, ntrk2b,
sec61a1a, atp6v1f, gpc4, loxhd1b, lman2la, vangl2, edn1, fgfr1a, snrnp48, tmie, cldn3c, unm_t30170, cdh2, casr, mmp25b, ildr1b, hmx2, itgb1b, eif4a1a, rpa1, rtn4rl2a, abhd12, kif3b, znf32, slc12a5b,
gle1, trmu, amotl2a, scrib, fbln5, ackr3b, tnfrsf19, atp1b2b, ndrg2, tcf15, rltgr, kif15, dock1, wnk1b

Phenotype: lateral line
The lateral line consists of small sensory patches (neuromasts) located superficially on the skin or just under the skin in fluid-filled canals on the head and body of all fishes and most amphibians. The lateral line develops from cranial ectodermal placodes situated behind the ear and between the eye and ear.
Identifier: ZFA:0001469
Synonyms: lateral lines
Parent terms: is a portion of tissue; part of lateral line system
Child terms with annotated genes: mandibular lateral line (1); middle lateral line (2); occipital lateral line (2); opercular lateral line (4); otic lateral line (2); infraorbital lateral line (1); posterior lateral line (117); anterior lateral line (23); dorsal lateral line (2)
